GO term: zona pellucida receptor complex
Species: Macaca mulatta
Database: Gene Ontology annotations
Description: A multisubunit complex comprising the chaperonin-containing T-complex and several other components involved in mediating sperm-oocyte Interaction.
Identifier: GO:0002199
Parent terms: is a protein-containing complex
Aspect: cellular component
Evidence codes: IBA biological aspect of ancestor; IEA electronic annotation

Genes annotated directly (2):
- ZPBP2 (zona pellucida binding protein 2): part of, IBA; IEA
- ZPBP (zona pellucida binding protein): part of, IBA

Genes annotated directly: part of, IEA (6):
- CCT2 (chaperonin containing TCP1 subunit 2)
- CCT3 (chaperonin containing TCP1 subunit 3)
- CCT4 (chaperonin containing TCP1 subunit 4)
- CCT8 (chaperonin containing TCP1 subunit 8)
- HSPA1L (heat shock protein family A (Hsp70) member 1 like)
- TCP1 (t-complex 1)
